# Metolazone Action Pathway

Organism: Homo sapiens
Source: SMPDB, Enrichment Map gene sets

Genes (31):
SLC14A2, ATP1B4, SLC7A8, SCNN1A, ATP1B2, SLC22A2, ATP1A3, SLC6A20, SLC7A9, SCNN1D, CLCNKA, SCNN1G, SLC7A7, SLC12A1, SLC12A6, SLC3A1, NR3C2, SLC1A1, SLC3A2, SLC7A6, ATP1A2, ATP1A4, ATP1A1, ATP1B3, SLC12A3,
SCNN1B, ATP1B1, SLC22A6, SLC7A5, FXYD2, SLC38A4

Identifier: SMP0000105
